Organism: Xenopus tropicalis
Source: Gene Ontology annotations
Aspect: biological process
Evidence codes: IBA biological aspect of ancestor

Genes annotated directly (1):
- pkp2 (plakophilin 2): involved in, IBA

GO term: desmosome organization
A process that is carried out at the cellular level which results in the assembly, arrangement of constituent parts, or disassembly of a desmosome. A desmosome is a patch-like intercellular junction found in vertebrate tissues, consisting of parallel zones of two cell membranes, separated by an space of 25-35 nm, and having dense fibrillar plaques in the subjacent cytoplasm.
Identifier: GO:0002934
Parent terms: is a cell-cell junction organization
